# cartilage condensation (GO:0001502)

Organism: Danio rerio
Source: FishEnrichr library GO Biological Process GeneRIF Predicted zscore
Set type: genes predicted for the term from their co-expression with genes already linked to it

Genes (100):
ajuba, prp, dlx3b, amotl2a, col9a1b, boc, dmd, plxnb2a.1, fzd7a, col4a5, col12a1b, sdc2, cdon, matn1, myh10, pcdh18b, meis1b, col4a6, and2, vap, abcc6a, pax9, itgb1a, mdka, cav1,
mmp14a, fbn3, fzd2, agr2, gli2a, mmp15a, prdm5, col1a1b, crabp2a, spry4, adgrg6, col18a1a, gli2b, mkxa, hspg2, hand2, hapln1a, ephb4b, fgfrl1a, atp2a1, and1, hey1, myo1b, creb3l2, dlx1a,
mmp11a, lamb1a, sox9a, sfrp2, foxc1b, vclb, nr2f1a, klf6a, tbx2b, ackr3b, mylpfa, shox, fgfr2, frem3, cav3, lrp5, gpc4, ccdc80, shhb, col2a1a, mmp14b, kremen1, pdgfra, wnt5b, adgra2,
egf, col2a1b, hmcn2, col11a2, hgfa, slit3, plod1a, itga8, lum, loxl3b, col12a1a, col1a1a, sox5, net1, mmp2, dlx2a, tnnt3a, dlx5a, hes1, shha, smyhc1, sparc, ngs, yap1, tgfb3
